Organism: Danio rerio
Source: Alliance of Genome Resources disease annotations
Evidence codes: IEA electronic annotation

Associated genes (2):
- prom1a (prominin 1a): implicated via orthology, IEA based on PROM1 (Hsa)
- prom1b (prominin 1 b): implicated via orthology, IEA based on PROM1 (Hsa)

Disease: cone-rod dystrophy 12
A cone-rod dystrophy that has material basis in homozygous or heterozygous mutation in the PROM1 gene on chromosome 4p15.
Identifier: DOID:0111019
Synonyms: CORD12
Parent terms: is a cone-rod dystrophy
